Organism: Homo sapiens
Source: HGNC gene groups

Members (8):
- EVPL (envoplakin)
- EPPK1 (epiplakin 1)
- DST (dystonin)
- PLEC (plectin)
- EVPLL (envoplakin like)
- MACF1 (microtubule actin crosslinking factor 1)
- PPL (periplakin)
- DSP (desmoplakin)

Gene group: Plakins
The plakins are a family of cytolinkers characterized by a multimodular structure that enables them to function as versatile cross-linkers of the cytoskeleton. They connect the microfilament, microtubule (MT), and intermediate filament (IF) systems with each other and with junctional complexes in organelle and plasma membranes, thereby contributing to cell shape and polarity. They also act as scaffolds and adaptors for signaling proteins that modulate cytoskeletal dynamics or cell migration, differentiation, and stress responses. References: PMID:24352042.
Identifier: HGNC group 939
